# Congenital absence of kidney

Organism: Homo sapiens
Source: DisGeNET, all sources
Class: Congenital Abnormality

Score 0.1 to 0.3 (3):
DDX3X, PUF60, TMCO1

Score below 0.1, mostly text-mined (30):
- ANOS1 (anosmin 1)
- RET (ret proto-oncogene)
- CFTR (CF transmembrane conductance regulator)
- GREB1L (GREB1 like retinoic acid receptor coactivator)
- FRAS1 (Fraser extracellular matrix complex subunit 1)
- AFP (alpha fetoprotein)
- FGFR1 (fibroblast growth factor receptor 1)
- GDNF (glial cell derived neurotrophic factor)
- GGT1 (gamma-glutamyltransferase 1)
- HOXD11 (homeobox D11)
- IFNG (interferon gamma)
- IRF6 (interferon regulatory factor 6)
- PAX2 (paired box 2)
- SERPINA4 (serpin family A member 4)
- RARA (retinoic acid receptor alpha)
- SIX1 (SIX homeobox 1)
- SOX9 (SRY-box transcription factor 9)
- HNF1A (HNF1 homeobox A)
- HNF1B (HNF1 homeobox B)
- RAB40B (RAB40B, member RAS oncogene family)
- IFT27 (intraflagellar transport 27)
- SOX8 (SRY-box transcription factor 8)
- NOTUM (notum, palmitoleoyl-protein carboxylesterase)
- FREM1 (FRAS1 related extracellular matrix 1)
- FREM2 (FRAS1 related extracellular matrix 2)
- GEN1 (GEN1 structure-specific endonuclease)
- GGTLC5P (gamma-glutamyltransferase light chain 5 pseudogene)
- GGTLC3 (gamma-glutamyltransferase light chain family member 3)
- GGT2P (gamma-glutamyltransferase 2, pseudogene)
- GGTLC4P (gamma-glutamyltransferase light chain 4 pseudogene)

UMLS: C0542519
